# purine nucleotide binding

Organism: Pseudomonas aeruginosa PAO1
Source: Gene Ontology annotations
Aspect: molecular function
Further genes annotated only to more specific terms: 460
Evidence codes: IEA electronic annotation

Binding to a purine nucleotide, a compound consisting of a purine nucleoside esterified with (ortho)phosphate.

Genes annotated directly (1):
- pckA (phosphoenolpyruvate carboxykinase): enables, IEA

Identifier: GO:0017076
Parent terms: is a nucleotide binding
Child terms with annotated genes: guanyl nucleotide binding (40); adenyl nucleotide binding (425); purine ribonucleotide binding (387)
